Organism: Homo sapiens
Source: Harmonizome dataset GO Biological Process Annotations
Set type: biological process
Association: gene-biological process associations from curated gene annotations
Measurement: association by literature curation

Genes (27):
AIF1, STAR, RPL13A, EDN1, NOS2, CCL2, ASS1, EPRS1, CRIPTO, ACOD1, DAPK3, CCL3, DAPK1, TLR3, CD58, GBP5, SYNCRIP, MRC1, CCL5, IL12B, WNT5A, HLA-DPA1, SLC26A6, AQP4, GAPDH,
IL12RB1, GBP6

Set: cellular response to interferon-gamma
Any process that results in a change in state or activity of a cell (in terms of movement, secretion, enzyme production, gene expression, etc.) as a result of an interferon-gamma stimulus. Interferon gamma is the only member of the type II interferon found so far. (Gene Ontology, GO_0071346)
Link: http://amigo.geneontology.org/amigo/term/GO:0071346
